Organism: Danio rerio
Source: FishEnrichr library GO Biological Process GeneRIF
Set type: genes linked to the term through PubMed papers that mention both

Genes (13):
- ehd3 (EH domain containing 3)
- myo6b (myosin VIb)
- vax1 (ventral anterior homeobox 1)
- adgrg6 (adhesion G protein-coupled receptor G6)
- scinlb (scinderin like b)
- nsfa (N-ethylmaleimide-sensitive factor a)
- stx16 (syntaxin 16)
- ehd1b (EH domain containing 1b)
- vps51 (VPS51 subunit of GARP complex)
- scinla (scinderin like a)
- vax2 (ventral anterior homeobox 2)
- lmx1bb (LIM homeobox transcription factor 1, beta b)
- vangl2 (VANGL planar cell polarity protein 2)

Gene set: regulation of vesicle fusion (GO:0031338)
